GO term: peptide-N4-(N-acetyl-beta-glucosaminyl)asparagine amidase activity
Species: Schizosaccharomyces pombe
Database: Gene Ontology annotations
Description: Catalysis of the reaction: 4-N-(N-acetyl-D-glucosaminyl)-protein + H2O = N-acetyl-beta-D-glucosaminylamine + peptide L-aspartate. This reaction is the hydrolysis of an N4-(acetyl-beta-D-glucosaminyl)asparagine residue in which the N-acetyl-D-glucosamine residue may be further glycosylated, to yield a (substituted) N-acetyl-beta-D-glucosaminylamine and the peptide containing an aspartic residue.
Identifier: GO:0000224
Synonyms: PNGase
Parent terms: is a hydrolase activity, acting on carbon-nitrogen (but not peptide) bonds, in linear amides
Aspect: molecular function
Evidence codes: IDA direct assay; IEA electronic annotation

Genes annotated directly (1):
- ngl1 (peptide N-glycanase): enables, IDA (part of ERAD pathway) PMID:18279662; IDA PMID:18616168; IEA
